Gene set: NCC021
Species: Homo sapiens
Database: Harmonizome dataset COSMIC Cell Line Gene CNV Profiles
Description: cell line derived from -666 (Catalogue of Somatic Mutations In Cancer)
Set type: cell line
Association: gene-cell line associations by copy number variation of gene across cell lines
Measurement: copy number variation by microarray

Low copy number (4):
NOVA1, PTPRD, AMY2A, AMY1A
